Organism: Homo sapiens
Source: HGNC gene groups

Large tumor suppressor (2):
LATS1, LATS2

Serine/threonine 38 (2):
STK38L, STK38

Gene group: STK38/LATS kinase family
The STK38/LATS family of kinases is a subclass of the AGC group of serine/threonine protein kinases. Members of the STK38/LATS family are vital components of conserved pathways controlling essential cellular processes, such as proliferation (cell cycle progression) and cell death. Notably, all STK38/LATS kinases share two unique characteristics, a conserved N-terminal regulatory domain (NTR) in proximity to the catalytic domain and an insertion between subdomains VII and VIII of the catalytic domain. References: PMID:28579171.
Identifier: HGNC group 3488
Parent terms: subgroup of AGC family kinases
Child terms with annotated genes: Large tumor suppressor kinase family (LATS) (2); Serine/threonine kinase 38 family (STK38) (2)
